Organism: Homo sapiens
Source: Enrichr library ARCHS4 TFs Coexp
Set type: genes whose expression correlates most with the named gene across public RNA-seq samples
Resource: http://amp.pharm.mssm.edu/archs4

Genes (299):
ABCB6, ABCC6P2, AC007272.3, AC010980.2, AC012671.2, AC097713.5, ACRV1, ACTA1, ACTN2, ACTN3, ADAMTS13, ADSS1, AHDC1, AMPD1, ANKRD2, ANKRD23, APOBEC2, ARMC12, ART1, ASB10, ASB2, ATP2A1, BTBD6, C10orf71, C1orf122,
C1orf226, C1orf54, CA3, CACNA1S, CACNB1, CACNG1, CAND2, CAPN3, CASQ1, CCDC28B, CDC34, CDIPT, CELF5, CHCHD10, CHMP4B, CHRNA10, CKM, CKMT2, COQ10A, COQ8A, CORO6, COX11P1, COX6A2, COX7A1, CPT1B,
CPTP, CSRP3, CTDNEP1, DEXI, DHRS7C, DNASE1L1, DUS1L, DUSP13B, DUSP26, DUSP29, DVL1, DYNC2I1, ECI1, EEF1A1P41, EEF1AKMT1, EEF1B2P8, EFCC1, EHBP1L1, EMC10, ENO3, ESPN, ESRRA, F8A1, FAM3A, FBP2,
FGF11, FHL3, FITM1, FIZ1, FXYD1, FYCO1, GAMT, GATD1, GCNT1, GGA3, GNG5B, GOLGA2P7, GS1-531I17.3, GSTM1, GYS1, HHATL, HJV, HMGB1P24, HNRNPA1P73, HNRNPA3P13, HOXC9, HRC, HSFX2, HSPB2-C11orf52, HSPB6,
IDI2, IPO13, JPH2, KBTBD12, KBTBD13, KCNJ12, KLHL34, KLHL38, KRABD3, LBX1, LDB3, LMOD2, LRRC14B, LRRC20, LRRC39, LRRC42, LSM14B, MACROD1, MAFA, MAP2K2, MAP7D1, MAP9, MB, MCRIP2, MED25,
MEF2D, MKRN3, MSRB2, MTCYBP22, MUSTN1, MYADML2, MYBPC1, MYBPC2, MYF6, MYH2, MYH7, MYL2, MYL3, MYLK2, MYOM2, MYOT, MYOZ1, MYOZ3, MZF1, NCLN, NDN, NKAIN4, NMRK2, NPEPL1, NRAP,
NT5C1A, OBSCN, OR7E117P, OR7E7P, PACSIN3, PDCD7, PEBP4, PERM1, PFDN6, PFKFB1, PGAM2, PGM1, PLPP7, PMVK, PNPLA3, POGK, PPARA, PPDPF, PPDPFL, PPP1R1A, PPP1R3C, PRKACA, PRKAG3, PROB1, PTGIR,
PTP4A3, PYGM, RABL6, RASA4, RASA4B, RHBDD3, RHOBTB1, RING1, RNF123, RNF31, ROGDI, RP1-15D7.1, RP11-1042B17.1, RP11-166B14.1, RP11-195C7.2, RP11-219I21.1, RP11-296O14.1, RP11-302F12.1, RP11-399N22.3, RP11-40C6.2, RP11-448N11.2, RP11-451G4.2, RP11-45P15.2, RP11-472B18.1, RP11-568K15.1,
RP11-61F5.1, RP11-67P15.1, RP11-706O15.8, RP11-94D20.1, RP4-535B20.2, RP5-890O15.3, RPL12P28, RPL13P, RPL17P1, RPL19P21, RPL37P6, RPL3L, RPL5P25, RPL7P29, RPL7P3, RPL7P9, RPS15AP38, RPS20P24, RPS20P5, RPS24, RPS24P17, RPS24P6, RPS24P7, RPS3AP42, RPSAP20,
RTN2, RYKP1, RYR1, S100A1, SCN4A, SELENOO, SEMA6C, SGCA, SH2B2, SH3BGR, SHISA4, SLC2A4RG, SLC7A1, SLN, SMARCD3, SMCO1, SMPX, SMTNL1, SMTNL2, SMYD1, SNTA1, SNTB2, SPEG, SRF, SRL,
STAC3, STK11, STYXL2, SYNPO, SYNPO2L, SYPL2, TACC2, TBL1X, TCAP, TCEA3, TEX46, TFEB, TMEM250, TMEM266, TMEM38A, TMEM52, TMOD4, TNNC1, TNNC2, TNNI2, TNNT1, TNNT3, TOM1, TPM2, TRDN,
TRIM54, TRPT1, TSHZ1, TUBGCP3, UBE2M, UBE4A, UBXN6, UCN3, UCP3, UFL1, UNC45B, VARS2, VGLL2, WBP1, WI2-1896O14.1, ZBTB46, ZDHHC11B, ZFAND3, ZNF114, ZNF516, ZNF579, ZNF787, ZNF853, ZNF865

Gene list: ZNF784 human tf ARCHS4 coexpression
